Phenotype: ventral funiculus
Species: Danio rerio
Database: ZFIN single-gene phenotypes, by affected structure or process
Identifier: ZFA:0000605
Synonyms: ventral funiculi
Parent terms: is a anatomical entity; is a multi-tissue structure; part of spinal cord
Aspect: zebrafish anatomy

Genes whose perturbation gives this phenotype (2):
- epha4a (eph receptor A4a): (myelin sheath increased amount) zf2140Tg + MO3-epha4a ZDB-PUB-180120-10; (increased width) zf2140Tg + MO3-epha4a ZDB-PUB-180120-10
- epha4b (eph receptor A4b): (increased width) zf2140Tg + MO1-epha4b ZDB-PUB-180120-10; (myelin sheath increased amount) zf2140Tg + MO1-epha4b ZDB-PUB-180120-10
